# histone H3K4me/H3K4me2/H3K4me3 demethylase activity

Organism: Gallus gallus
Source: Gene Ontology annotations
Aspect: molecular function
Evidence codes: IBA biological aspect of ancestor; IEA electronic annotation; ISS sequence or structural similarity

Catalysis of the removal of a methyl group from a tri, a di or a monomethyl-lysine residue at position 4 of the histone H3 protein. This is a dioxygenase reaction that is dependent on Fe(II) and 2-oxoglutarate.

Genes annotated directly (3):
- KDM5A (lysine (K)-specific demethylase 5A): enables, IEA; IBA
- KDM5B (lysine demethylase 5B): enables, IEA; IBA; ISS
- RIOX1 (ribosomal oxygenase 1): enables, IEA; ISS

Identifier: GO:0034647
Synonyms: histone demethylase activity (H3-K4-me3 specific); histone demethylase activity (H3-trimethyl-K4 specific); histone H3-tri/di/monomethyl-lysine-4 demethylase activity
Parent terms: is a 2-oxoglutarate-dependent dioxygenase activity; is a histone H3K4 demethylase activity
